# RAGE receptor binding

Organism: Xenopus tropicalis
Source: Gene Ontology annotations
Aspect: molecular function
Evidence codes: IBA biological aspect of ancestor

Binding to a RAGE receptor, the receptor for advanced glycation end-products.

Genes annotated directly (1):
- LOC100494223 (protein S100-B): enables, IBA

Identifier: GO:0050786
Synonyms: advanced glycation end-product receptor binding
Parent terms: is a signaling receptor binding
